TG(22:2(13Z,16Z)/20:3n6/22:5(4Z,7Z,10Z,13Z,16Z))
Homo sapiens, Harmonizome dataset HMDB Metabolites of Enzymes

Link: http://www.hmdb.ca/metabolites/HMDB54523
Set type: metabolite
Association: protein-metabolite associations by manual literature curation
Measurement: association by literature curation

Genes (34):
APOC3 DGAT1 MOGAT2 CD36 LIPF LIPA APOA4 DGAT2 P4HB PNLIPRP2 MOGAT3 PLB1 APOB LIPE MTTP PNPLA3 LIPG MGLL PNPLA4 CES1 PNLIPRP1 CPT1B LIPC CPT2 CEL
CETP APOA5 LPL APOA1 CPT1A PNLIP MOGAT1 SLC27A1 APOE
